il 4 signaling pathway
Homo sapiens, Harmonizome dataset Biocarta Pathways

Interleukin-4 is a member of interleukin 2 family of cytokine whose signaling is important for the differentiation of naive T helper cells. (Pathway Ontology, PW_0000912)

Link: http://cgap.nci.nih.gov/Pathways/BioCarta/h_il4Pathway
Set type: pathway
Association: protein-pathway associations from curated pathways
Measurement: association by literature curation

Genes (15):
STAT6, IL4R, JAK1, IL2RG, JAK3, GRB2, HLA-DRA, IL4, SHC1, RPS6KB1, IGHE, HMGA1, AKT1, FCER2, HLA-DRB1
